Organism: Homo sapiens
Source: Harmonizome dataset COMPARTMENTS Text-mining Protein Localization Evidence Scores
Set type: cellular component
Association: protein-cellular component associations from automated text-mining of biomedical literature
Measurement: association by text-mining

Genes (270):
ARF1, MYO1G, ARHGAP45, COPE, COPB2, AKAP13, KRT38, ARFGAP2, HLA-A, CDKN2A, COPA, KRT37, ARF3, ARFGAP3, KRT36, RAB1B, RAP2B, SAR1A, ADORA3, GOLPH3, COPB1, ARHGAP23, SEC24D, COPG2, COPZ2,
ARHGAP20, ARHGAP25, ARHGAP12, ARHGAP19, UGT2B17, ANXA4, ARF4, BATF2, ARHGAP22, ARHGAP9, HLA-C, SRGAP1, ARFIP1, CYTH1, TMED2, COPZ1, ARHGAP6, ARHGAP26, GMIP, SLC35F1, CORO7, MGAM, STPG1, RCAN1, ASAP1,
NSF, SEC13, KDELR1, RAB2A, LMAN1, CHN1, KCNK3, ARHGAP27, ST8SIA5, ABCA7, AP1G1, SEC24B, SRGAP3, SCYL1, ARHGAP21, PLD1, PEX11B, ARF5, ARHGAP15, ARHGAP24, ARHGAP17, IGLV1-50, ARHGAP5, RHOU, ARCN1,
SEH1L, TGOLN2, SEC24C, NUP85, ARHGAP4, SEC23A, GPR15, HAL, PIK3R1, TMED10, ADAR, PIK3R2, MAFG, HBA1, LMAN2, HBA2, NCDN, AP1B1, CST3, PI4KA, ARHGAP10, MIDN, A2M, MIA2, STARD8,
CHN2, PGRMC1, AZIN1, CDC42, CAPN8, KCNK9, RAB1A, NUP133, ARF6, PDE4C, AGAP1, HSPA4, GCNT1, CSTA, WDR36, ST8SIA6, RACGAP1, DNAJA2, NUP37, ARAP1, HLA-B, HELB, FIG4, KRT32, RABEP1,
SCNN1G, HSPA8, KLC2, KRT35, ST6GAL1, KIF13A, COPG1, CDK13, FLNB, TRAC, GSTM1, RDH5, MIA3, AP2S1, ARHGAP18, SIGLEC7, PLIN3, AP1S1, PRB3, AP2B1, AP1AR, UTY, ADORA2B, MAFF, TF,
SSX2IP, RFK, SYNRG, NUP107, NAPG, ARFRP1, GCM2, EDF1, TSPAN7, KLC3, ST8SIA4, ULBP2, KRT75, VAMP7, TFAP2A, BOLL, CD4, STX17, BCL2A1, MAP9, PNPLA2, MAF, BET1, SCFD1, KRT31,
TRIM32, RGS19, CTSH, DBNL, SLC2A8, PMP2, BICD2, AP1M1, RACK1, GOSR2, PPAN, CD207, TAP1, ACE, TECR, SLC2A12, DBN1, CTSB, RPL19, GADD45A, GSAP, HLA-DQB1, ARHGAP1, MAFB, PDE4B,
ADGRL1, DRD3, KIF5C, C19orf48P, RPS13, GOLGA3, TAPBP, ITGA2, DMRT1, SLC25A17, SCG3, CABIN1, SPINT1, RAB6A, AP1M2, PLIN2, HAS1, KRT83, NDN, HLA-DRB1, NUP153, AHRR, CAT, CDK5R1, MRM2,
OSGEP, CAND1, HPD, GGA3, RER1, CTSL, GCNT4, SCARF1, PGAM2, DDIT3, NCS1, MRS2, GCDH, RAB13, SREBF2, CD80, TARP, FYB1, PDE4D, RASD1, TFR2, BICD1, CANX, VAMP2, CCNE1,
FOXL2, BPGM, PGAM1, ERP29, SLPI, KLRC3, SLC6A4, IL2, GCNT2, PEX3, TPPP, SLC25A3, OCRL, NPEPPS, M6PR, SCAP, PLCB1, C4A, SORL1, KCNJ3

Set: golgi-associated vesicle membrane
The lipid bilayer surrounding a vesicle associated with the Golgi apparatus. (Gene Ontology, GO_0030660)
